# four-way junction DNA binding

Organism: Macaca mulatta
Source: Gene Ontology annotations
Aspect: molecular function
Evidence codes: IBA biological aspect of ancestor; IEA electronic annotation; ISS sequence or structural similarity

Binding to a DNA segment containing four-way junctions, also known as Holliday junctions, a structure where two DNA double strands are held together by reciprocal exchange of two of the four strands, one strand each from the two original helices.

Genes annotated directly (7):
- HMGB2 (high mobility group box 2): enables, ISS
- HMGB3 (high mobility group box 3): enables, ISS
- HMGB1 (high mobility group box 1): enables, ISS
- GEN1 (GEN1 Holliday junction 5' flap endonuclease): enables, IBA; IEA
- MSH6 (mutS homolog 6): contributes to, IEA
- FANCM (FA complementation group M): enables, IBA
- MSH2 (mutS homolog 2): contributes to, IEA

Genes annotated directly: enables, IEA (6):
ABL1, BLM, MEN1, REDIC1, WRN, YY1

Genes annotated directly: contributes to, IBA; IEA (4):
- RAD51B (RAD51 paralog B)
- RAD51C (RAD51 paralog C)
- XRCC2 (X-ray repair cross complementing 2)
- XRCC3 (X-ray repair cross complementing 3)

Identifier: GO:0000400
Synonyms: Holliday junction binding
Parent terms: is a DNA secondary structure binding
